Disease: amelogenesis imperfecta type 1E
Species: Rattus norvegicus
Database: Rat Genome Database disease ontology annotations
Description: An amelogenesis imperfecta that has material basis in X-linked dominant mutation in the gene encoding amelogenin (AMELX).
Identifier: DOID:0110058
Synonyms: AI1E; AIH1; AMELOGENESIS IMPERFECTA, HYPOMATURATION TYPE, WITH SNOW-CAPPED TEETH; amelogenesis imperfecta hypomaturationtype with snow-capped teeth; amelogenesis imperfecta, hypoplastic/hypomaturation, X-linked 1; amelogenesis imperfecta, type 1E, with snow-capped teeth
Parent terms: is a X-linked dominant disease; is a amelogenesis imperfecta
Evidence codes: ISO sequence orthology; ISS sequence or structural similarity

Genes annotated directly (1):
- Amelx (amelogenin, X-linked): ISO from CTD; ISO from OMIM; ISS from MouseDO
